# regulation of platelet-derived growth factor receptor signaling pathway

Organism: Homo sapiens
Source: Harmonizome dataset GO Biological Process Annotations 2023
Set type: biological process
Association: gene-biological process associations from curated gene annotations
Measurement: association by literature curation

Any process that modulates the frequency, rate or extent of the platelet-derived growth factor receptor signaling pathway. (Gene Ontology, GO_0010640)

Genes (13):
HGS, ADIPOQ, SNCA, CNTN1, CBLB, PTPRJ, CBL, IFT20, NDRG4, APOD, F7, PTGIR, NHERF1

Link: http://amigo.geneontology.org/amigo/term/GO_0010640
